Transcription factor: KLF13 (KLF transcription factor 13)
Species: Homo sapiens
Database: ChEA3 tissue library, other lower GI
Content: genes co-expressed with the factor in samples of this tissue

Co-expressed genes (300):
KHNYN, CERK, EHBP1L1, ILRUN, ARHGEF11, ITPR3, ZZEF1, HNRNPUL2-BSCL2, SENP3, PIK3C2B, MFN2, BCL2L2, ABR, WDR1, GNB1, BRD1, SUN1, DLST, ETS2, HNRNPL, CMIP, ARAP1, DIDO1, PTPRF, TMEM164,
SEPTIN8, SLCO2B1, MGAT4B, TJP2, ATP1A1, DOT1L, SYNPO, DHX38, KMT2D, MINK1, RIPK1, SLC22A23, GRAMD4, AKAP17A, FLNB, FLII, ADIPOR2, LASP1, MAU2, ZC3H7B, NBEAL2, PLCB3, MYO18A, HDGF, ADD1,
CTSZ, CEP170B, AFG3L2, SEC24C, LRP5, MYO1D, AKAP1, USP19, TMBIM6, LGALS4, SLC9A3, SBF1, TEP1, ST14, RAF1, STAT5B, POLG, SUSD6, CTNNA1, ESYT2, CRACD, MKRN1, CTNND1, CTDSP2, SLC6A7,
TRIM14, PLEKHA7, NHSL3, REPIN1, PIEZO1, PI4KA, JOSD1, RP11-958N24.1, CYTH3, SMG5, TRPC4AP, NPTN, ACSS1, CHMP4B, MYO7B, PCNX3, LENG8, SLC45A3, CTC-435M10.3, AQP1, EPPK1, TRAF3, LRIG1, CDX2, VEGFA,
MAN2C1, ZDHHC3, DAB2IP, GRK2, PKD1P1, ALDH18A1, HNRNPF, PTK2B, GCN1, NKX2-3, USH1C, EEF2, GRB2, ARHGAP27, CHRM4, TMPRSS2, ADCY6, SVIL, CALCOCO1, SPNS2, KIAA1671, KIF3B, OGDH, NBR1, PDXK,
PTGER4, ITGA7, PLXNA2, SDHA, ARHGEF1, NDRG1, RNF19B, RAPGEF1, ISY1-RAB43, HKDC1, BLTP2, CHTF8, KIF1C, CDC42EP5, SFXN3, SETD3, CYFIP1, GBA2, PLEC, ACTG1, SEL1L3, MPRIP, KBTBD11, MTMR4, MTMR11,
ARHGEF18, MYH14, MARCHF8, CORO2A, B3GNT7, SUN2, DGKZ, FLCN, VDR, ATP1B3, MISP, SLC39A5, ASXL1, PLEKHG6, ARHGEF10L, TSNARE1, MAML1, VIL1, ANPEP, IRF8, DCAF8, BRPF3, SORBS1, TRAPPC14, MNX1,
DCAF11, NLRP6, MOGAT2, TGFBR2, GSR, BAHCC1, SLC12A7, NHSL1, ANO9, EXOC3, SORT1, GPD1, ZNF511-PRAP1, GLUD1, UQCRC2, NOTCH1, ABHD2, MYO15B, MCAM, RGP1, ATXN2L, MBD1, USF1, SNRNP200, TRAPPC10,
CAMK2G, MUC2, NPIPA1, ADAR, ARHGEF7, MICAL3, B3GNT3, REG4, GRK5, B4GALT5, WWP2, JADE2, YWHAH, GPA33, PHRF1, CMTM4, FHL1, MIB2, APH1A, NEURL1B, ARHGAP4, GNA11, DDX23, RBM33, SLC25A3,
COPA, GIMAP1-GIMAP5, EFHD2, CGN, CYTH1, DGKQ, PLEKHB2, PRAG1, ENGASE, INPP5A, SYK, LMTK2, ATRN, KDM3B, DDC, KDM5C, EPCAM, CYP27A1, PBX2, CNOT12, TNFRSF11A, VASP, AMN, TXNDC5, DUSP16,
DAZAP2, PLEKHA6, CRKL, A2M, VWA5A, MYO1A, AGPAT3, AC255361.1, ADAMTS14, MMP15, IGSF3, TSC22D1, MAPK13, HEPH, TPM1, CHAT, IST1, CHP2, SIPA1L3, OSBP, TLN1, TNFRSF14, PPARA, NACC2, ERBB2,
ATP9A, TSPAN3, MADD, RXRA, SRC, HNF4A, C2orf72, MDH1, CAP1, RASSF3, ASB2, RALGDS, CAB39, UBE2Q1, FAM168B, EFNA2, MAFK, MTA2, NRARP, LMTK1, PRKCD, STAB1, STK38, TNS3, URAD
